Gene list: muscle
Species: Homo sapiens
Database: Harmonizome dataset TISSUES Experimental Tissue Protein Expression Evidence Scores
Description: A body tissue consisting of long cells that contract when stimulated and produce motion. (BRENDA Tissue and Enzyme Source Ontology, BTO_0000887)
Set type: tissue
Association: protein-tissue associations by integrating evidence from experimental studies
Measurement: association by data aggregation

Genes (496):
RPL23A, RPL4, TPM3, RPL3, TRDN, KLHL41, HSPA8, COX7C, PDE4DIP, NEB, RPS3A, EIF1, FHL1, FTH1, RPS11, HBB, TUBB, RPL6, RPL9, RPL8, RPS2, RPL32, RPS24, RPS25, RPL39,
RPS3, COX6A2, RPS6, GAPDH, SLC25A6, OS9, RPS4X, COX7A1, TPM1, EEF1G, TPM2, RPS17, PKM, ACTB, SHMT2, ACTA1, CENPP, UBB, UBC, NONO, MYOZ1, RPL13, ANKRD2, RPL10, CKM,
RPL17, HSP90AB1, CDK4, PYGM, CSDE1, MYL12A, HSPB6, FN1, RPS16, ATP2A2, ATP2A1, ATP5F1A, MYL1, MYL3, MYL2, DES, MYOT, ATP5F1B, MARS1, EIF4A2, RPL31, HSPB1, RPL37, EIF3L, RPS20,
MYH1, MYH2, TPT1, LDB3, TUBA1B, TNNC2, ENO1, EEF1A1, TNNC1, MYL11, PLN, TCAP, RFPL4A, ALB, BCAR1, UBA52, MYH7, NRAP, MYBPC1, ACTG1, TMOD4, ALDOA, TNNI1, MB, TNNI2,
ENO3, KPNB1, RPL10A, RTN4, SLC25A3, PDLIM3, PDLIM5, TNNT3, TNNT1, RPL41, TTN, LDHA, XIRP2, RPL37A, RPLP2, RPL13A, LDHB, RACK1, RPSA, RPL21, IGF2, RPL26, HLA-DQA1, RPL7A, RPLP1,
CA3, CRYAB, NDRG2, PRH2, TPI1, RPL36A, EIF3F, RPL38, MMADHC, CD46, RPL35A, HBA2, PRDX1, HIGD1A, NOCT, ATF4, NDUFA1, TMSB4XP8, RPL30, COL6A3, CALD1, IDH2, RPS15, MYOZ2, RPL35,
RPL34, CTDSP2, SNRPN, PRDX3, RPS15A, RPS14, ASS1, TACC2, HSP90B1, FEZ2, RPS10, GNAS, CSRP3, RPLP0, HMGN2, CMYA5, NDUFA5, RPS13, HMGA1, RPS19, UQCRC1, MDH1, RNASE9, MDH2, NPM1,
EIF4G2, VIM, COX6B1, EIF4A1, MCM7, RPS18, CCT3, CCT7, MATR3, ZNF106, EIF3E, TUBA4A, TMSB4X, RPS5, RPS28, RPS21, APOBEC2, RPS23, RPS27, RPS8, RPL29, RPL28, PGK1, EWSR1, CYCS,
STAC3, NDUFV1, FHL3, HSP90AA1, CAMK2D, RPL7, SCD, RPL5, RPN1, RPL24, MUC7, SLN, ACTN2, SERPINB6, FTL, XRCC6, CASQ1, RPL18A, GHITM, RPL12, ATP5F1C, DCN, CKMT2, RPL23, ITGB1,
PPIA, CNBP, SYNPO2, NACA, HSPD1, HNRNPA1, YBX3, SLC38A2, CALM2, TXNIP, MYOD1, ATP5PB, SKP1, RPL18, SLC40A1, AK1, TOMM7, SDHD, RPL11, UQCRB, KRT17, FAU, HSPB7, HDLBP, A2M,
EIF3C, HMGB1, DFFA, MTMR7, H3-3B, MT1X, RPL15, CFL2, RPL19, SERBP1, MYH11, NDUFB10, GDF15, COL3A1, GOT2, MUSTN1, PLEKHA7, COL1A1, GOT1, NFE2L1, RPL14, PTP4A1, EIF4H, EIF4B, RPS26P6,
SUMO2, PTX3, NT5C3A, MIR1244-1, ATRN, GPX4, PRRC2A, NR1H2, CD300LF, NEXN, CAPN6, IMPDH2, POLR2E, CAPN3, QARS, COQ8A, COX8A, SRPX, COX7B, RBBP7, RTCB, STK25, RPN2, SMARCA5, C1QL3,
EEF2, PABPC1, HSPA9, NGRN, SRP9, ELOB, RPS27A, RSL24D1, RPS12, CYC1, TSPAN3, RPS7, SNX22, SNRPB, RPL27, ARHGDIA, ATP5MG, HSPA5, MBNL1, ARF1, RPL22, UQCRC2, HMCN2, SMPDL3A, PARK7,
PPP2R1A, VDAC2, RPS9, CLTC, MCM3AP, ZRANB2, NDUFS5, COX4I1, ARL6IP5, S100A11, S100A10, PSMD2, YEATS2, PREX1, B2M, PSAP, IGFBP7, GPBP1, LAPTM4A, CKAP4, HNRNPK, OAZ1, EEF1D, RARS1, PHGDH,
ECH1, HSPA1A, CLIC4, BRD2, TMSB10, NAP1L1, HLA-E, MMP1, BLTP3A, FSTL1, UQCR11, EIF3D, ATP5IF1, NDUFA13, H3-3A, SPTBN1, H2AZ1, ACADVL, NIPSNAP2, ATP5PO, ATP5F1D, ARIH2, SSR1, SNX32, EMP1,
SERF2, COX5B, TMEM254, ADIPOR1, TUBA1C, TUBA1A, NFYC, PDHA1, HLA-B, KLHDC3, MSMB, PDK4, RPL17P9, LAMB1, MGP, SAMD4B, TIMP1, NUCKS1, YBX1, GLUL, AP2B1, FOS, SOD2, PKIA, SYNPO,
COX6C, RPS26, RPS29, BMS1, COL1A2, ACOT13, YWHAE, RPSA2, RRM2, FGG, ART3, MAP4, COPS5, CALM1, LRRC39, ANKRD23, COXFA4, NDUFA9, RBMX, TGFBI, FBXO7, SIRT2, SNX1, RPL27A, NDUFA6,
FGFR4, MYL6B, CD74, CCT6A, FSCN1, RPL3L, RPL36, SARS1, POSTN, PGAM1, SELENOW, SLIRP, CCNB1, GBF1, SERPINE1, SERPINE2, UGP2, PGAM4, PGAM2, MYBPC2, MCM2, EML6, FDPS, KTN1, NUP210L,
CCN2, HADHB, HADHA, CCL2, CD63, ROMO1, DDOST, FLNB, FLNC, EFEMP1, HNRNPH1, HNRNPUL1, EEF1B2, XPO1, SPARC, PGM1, ANXA5, PSMA4, EIF3CL, CCNI, IFNE, EIF3I, DIDO1, ANXA1, ANXA2,
PRDX6, RHOA, ATP5MC2, LGALS1, CAP2, RHO, HJV, ACTR2, NUDCD3, KIF23, YME1L1, MYL6, TMED10, RBFOX2, ANK1, NR4A1, NDUFB9, NDUFB5, P4HB, PRR27, LY6G5B
